Galantamine
Homo sapiens, Enrichr library MAGMA Drugs and Diseases

Set type: genes mapped to variants associated with a trait
Resource: https://github.com/nybell/drugsets/tree/main/DATA/GENESETS

Genes (20):
- CYP2D6 (cytochrome P450 family 2 subfamily D member 6 (gene/pseudogene))
- CHRNA9 (cholinergic receptor nicotinic alpha 9 subunit)
- CHRNA4 (cholinergic receptor nicotinic alpha 4 subunit)
- CHRNB1 (cholinergic receptor nicotinic beta 1 subunit)
- CHRNA3 (cholinergic receptor nicotinic alpha 3 subunit)
- CHRNB4 (cholinergic receptor nicotinic beta 4 subunit)
- CHRNA1 (cholinergic receptor nicotinic alpha 1 subunit)
- CHRND (cholinergic receptor nicotinic delta subunit)
- CHRNA10 (cholinergic receptor nicotinic alpha 10 subunit)
- CHRNA2 (cholinergic receptor nicotinic alpha 2 subunit)
- BCHE (butyrylcholinesterase)
- CHRNA7 (cholinergic receptor nicotinic alpha 7 subunit)
- CHRNE (cholinergic receptor nicotinic epsilon subunit)
- CHRNB2 (cholinergic receptor nicotinic beta 2 subunit)
- CHRNB3 (cholinergic receptor nicotinic beta 3 subunit)
- CHRNG (cholinergic receptor nicotinic gamma subunit)
- CHRNA6 (cholinergic receptor nicotinic alpha 6 subunit)
- ACHE (acetylcholinesterase (Yt blood group))
- CHAT (choline O-acetyltransferase)
- CHRNA5 (cholinergic receptor nicotinic alpha 5 subunit)
